Relations of Homo sapiens ZNF76 in MSigDB transcription factor motif sets, through Pathway Commons

ZNF76 has its expression controlled by MECOM.